Organism: Candida albicans SC5314
Source: Candida Genome Database phenotype annotations

Genes whose perturbation gives this phenotype (1):
- GPX31: null, homozygous diploid, classical genetics PMID:24625675

Phenotype: resistance to chemicals: decreased (silver(1+) nitrate)
Parent terms: is a resistance to chemicals: decreased
